Set: FGF signaling pathway
Species: Homo sapiens
Database: Harmonizome dataset PANTHER Pathways
Description: The family of fibroblast growth factors (FGF) comprises 22 ligands classified into seven phylogenetic subfamilies and three groups by mode of action: the intracellular intracrine and the extracellular paracrine or canonical and endocrine or hormone-like groups. The paracrine subfamilies signal via the fibroblast growth factor receptors (FGFR), receptor tyrosine kinases (RTK). The endocrine subfamily is FGFR-dependent but the affinity towards the receptors is low and relies on Klotho family of transmembrane proteins. The intracrine subfamily is FGFR-independent. Overall, the pathway plays important roles during embryonic and postnatal development, neuromodulation, mineral metabolism and homeostasis. Deregulation of the pathway has been associated with neoplastic and metabolic diseases. (Pathway Ontology, PW_0000328)
Link: http://www.pantherdb.org/pathway/pathDetail.do?clsAccession=P00021
Set type: pathway
Association: protein-pathway associations from curated pathways
Measurement: association by literature curation

Genes (100):
- PRKCG (protein kinase C gamma)
- FGF22 (fibroblast growth factor 22)
- RASA4 (RAS p21 protein activator 4)
- PPP2R2C (protein phosphatase 2 regulatory subunit Bgamma)
- FGF7 (fibroblast growth factor 7)
- MAP2K7 (mitogen-activated protein kinase kinase 7)
- GRAP (GRB2 related adaptor protein)
- PPP2R5D (protein phosphatase 2 regulatory subunit B'delta)
- MAP3K2 (mitogen-activated protein kinase kinase kinase 2)
- PRKCI (protein kinase C iota)
- SPRY4 (sprouty RTK signaling antagonist 4)
- AKT2 (AKT serine/threonine kinase 2)
- MAPK14 (mitogen-activated protein kinase 14)
- MAPK11 (mitogen-activated protein kinase 11)
- PPP2R5A (protein phosphatase 2 regulatory subunit B'alpha)
- FRS2 (fibroblast growth factor receptor substrate 2)
- FGF8 (fibroblast growth factor 8)
- SHC1 (SHC adaptor protein 1)
- MAP3K3 (mitogen-activated protein kinase kinase kinase 3)
- PRKCZ (protein kinase C zeta)
- PPP2R2B (protein phosphatase 2 regulatory subunit Bbeta)
- RASA4B (RAS p21 protein activator 4B)
- MAPK3 (mitogen-activated protein kinase 3)
- FGFR2 (fibroblast growth factor receptor 2)
- PTPN6 (protein tyrosine phosphatase non-receptor type 6)
- FGF14 (fibroblast growth factor 14)
- SPRY2 (sprouty RTK signaling antagonist 2)
- PPP2CA (protein phosphatase 2 catalytic subunit alpha)
- RAC1 (Rac family small GTPase 1)
- SFN (stratifin)
- PRKCE (protein kinase C epsilon)
- FGF9 (fibroblast growth factor 9)
- FGF12 (fibroblast growth factor 12)
- FGF17 (fibroblast growth factor 17)
- YWHAE (tyrosine 3-monooxygenase/tryptophan 5-monooxygenase activation protein epsilon)
- HRAS (HRas proto-oncogene, GTPase)
- FGFR3 (fibroblast growth factor receptor 3)
- FGF20 (fibroblast growth factor 20)
- PIK3CA (phosphatidylinositol-4,5-bisphosphate 3-kinase catalytic subunit alpha)
- FGF13 (fibroblast growth factor 13)
- PPP2R5C (protein phosphatase 2 regulatory subunit B'gamma)
- FGF5 (fibroblast growth factor 5)
- PRKCH (protein kinase C eta)
- SHC3 (SHC adaptor protein 3)
- AKT3 (AKT serine/threonine kinase 3)
- AKT1 (AKT serine/threonine kinase 1)
- PPP2R1B (protein phosphatase 2 scaffold subunit Abeta)
- SOS1 (SOS Ras/Rac guanine nucleotide exchange factor 1)
- MAP2K1 (mitogen-activated protein kinase kinase 1)
- MAP2K2 (mitogen-activated protein kinase kinase 2)
- SOS2 (SOS Ras/Rho guanine nucleotide exchange factor 2)
- RASA2 (RAS p21 protein activator 2)
- FGF3 (fibroblast growth factor 3)
- PRKCB (protein kinase C beta)
- FGF6 (fibroblast growth factor 6)
- PIK3C2A (phosphatidylinositol-4-phosphate 3-kinase catalytic subunit type 2 alpha)
- MAP3K4 (mitogen-activated protein kinase kinase kinase 4)
- PPP2R2A (protein phosphatase 2 regulatory subunit Balpha)
- SPRY1 (sprouty RTK signaling antagonist 1)
- MAP2K6 (mitogen-activated protein kinase kinase 6)
- YWHAG (tyrosine 3-monooxygenase/tryptophan 5-monooxygenase activation protein gamma)
- PIK3CD (phosphatidylinositol-4,5-bisphosphate 3-kinase catalytic subunit delta)
- RAF1 (Raf-1 proto-oncogene, serine/threonine kinase)
- PPP2CB (protein phosphatase 2 catalytic subunit beta)
- PPP2R5B (protein phosphatase 2 regulatory subunit B'beta)
- FGF11 (fibroblast growth factor 11)
- FGF10 (fibroblast growth factor 10)
- PIK3C2B (phosphatidylinositol-4-phosphate 3-kinase catalytic subunit type 2 beta)
- SPRY3 (sprouty RTK signaling antagonist 3)
- FGFR1 (fibroblast growth factor receptor 1)
- PPP2R1A (protein phosphatase 2 scaffold subunit Aalpha)
- PIK3C3 (phosphatidylinositol 3-kinase catalytic subunit type 3)
- PIK3CB (phosphatidylinositol-4,5-bisphosphate 3-kinase catalytic subunit beta)
- NRAS (NRAS proto-oncogene, GTPase)
- YWHAB (tyrosine 3-monooxygenase/tryptophan 5-monooxygenase activation protein beta)
- PPP2R2D (protein phosphatase 2 regulatory subunit Bdelta)
- MAP2K4 (mitogen-activated protein kinase kinase 4)
- FGFR4 (fibroblast growth factor receptor 4)
- PRKCD (protein kinase C delta)
- YWHAZ (tyrosine 3-monooxygenase/tryptophan 5-monooxygenase activation protein zeta)
- PEBP1 (phosphatidylethanolamine binding protein 1)
- MAP3K6 (mitogen-activated protein kinase kinase kinase 6)
- MAPK1 (mitogen-activated protein kinase 1)
- RAC2 (Rac family small GTPase 2)
- MAPK12 (mitogen-activated protein kinase 12)
- PRKCQ (protein kinase C theta)
- RASA1 (RAS p21 protein activator 1)
- PIK3CG (phosphatidylinositol-4,5-bisphosphate 3-kinase catalytic subunit gamma)
- FGF18 (fibroblast growth factor 18)
- MAP3K5 (mitogen-activated protein kinase kinase kinase 5)
- PLCG1 (phospholipase C gamma 1)
- MAP2K3 (mitogen-activated protein kinase kinase 3)
- FGF1 (fibroblast growth factor 1)
- PRKCA (protein kinase C alpha)
- MAPK13 (mitogen-activated protein kinase 13)
- MAPK10 (mitogen-activated protein kinase 10)
- PPP2R5E (protein phosphatase 2 regulatory subunit B'epsilon)
- YWHAQ (tyrosine 3-monooxygenase/tryptophan 5-monooxygenase activation protein theta)
- PLCG2 (phospholipase C gamma 2)
- FGF4 (fibroblast growth factor 4)
